Organism: Homo sapiens
Source: miEAA, NPInter mature

microRNAs (22):
hsa-miR-1184, hsa-miR-1231, hsa-miR-1324, hsa-miR-148a-3p, hsa-miR-148b-3p, hsa-miR-152-3p, hsa-miR-214-3p, hsa-miR-3153, hsa-miR-320a-3p, hsa-miR-320b, hsa-miR-320c, hsa-miR-320d, hsa-miR-363-3p, hsa-miR-4257, hsa-miR-4284, hsa-miR-4288, hsa-miR-492, hsa-miR-501-3p, hsa-miR-552-3p, hsa-miR-608, hsa-miR-761, hsa-miR-764

microRNA set: KDM4C
